Organism: Mus musculus
Source: Mouse Genome Informatics, Mammalian Phenotype annotations of single-gene genotypes

Genes whose perturbation gives this phenotype (9):
- Egr2 (early growth response 2): Egr2<tm1Pch>/Egr2<tm1Pch> PMID:7903221
- Fbln1 (fibulin 1): Fbln1<Gt(XST011)Byg>/Fbln1<Gt(XST011)Byg> PMID:18538758
- Gli3 (GLI-Kruppel family member GLI3): Gli3<Xt>/Gli3<Xt> PMID:18480159; Gli3<Xt>/Gli3<Xt> PMID:6049666; Gli3<tm1.1Alj>/Gli3<Xt> PMID:18480159
- Hoxa1 (homeobox A1): Hoxa1<tm1Ipc>/Hoxa1<tm1Ipc> PMID:1680563; Hoxa1<tm1Mrc>/Hoxa1<tm1Mrc> PMID:1346922; Hoxa1<tm1Ipc>/Hoxa1<tm1Ipc> PMID:8102800
- Hoxa2 (homeobox A2): Hoxa2<tm1(tetO)Mllo>/Hoxa2<tm1(tetO)Mllo> PMID:12412013
- Ift172 (intraflagellar transport 172): Ift172<tm1Lmgd>/Ift172<tm1Lmgd> PMID:18930042
- Lmx1a (LIM homeobox transcription factor 1 alpha): Lmx1a<dr-J>/Lmx1a<dr-J> PMID:10842066
- Mafb (MAF bZIP transcription factor B): Mafb<kr>/Mafb<kr> PMID:8100767
- Whl (wheels): Whl/Whl PMID:11356033

Further genes annotated to more specific terms (9):
Hoxb2, Gbx2, En1, Ldb1, Wnt1, Zic2, Cyp26a1, Lmx1b, Hoxb1

Phenotype: abnormal rhombomere morphology
any structural anomaly of any of the transiently divided segments of the developing neural tube of vertebrate embryos found within the hindbrain region in the area that will eventually become the rhombencephalon; the rhombomeres appear as a series of slightly constricted swellings in the neural tube, caudal to the cephalic flexure
Identifier: MP:0000933
Parent terms: is a abnormal neuromere morphology; is a abnormal hindbrain development
Child terms with annotated genes: abnormal rhombomere 1 morphology (4); abnormal rhombomere 2 morphology (1); abnormal rhombomere 3 morphology (6); abnormal rhombomere 4 morphology (6); abnormal rhombomere 5 morphology (7); abnormal rhombomere 6 morphology (1); abnormal rhombomere boundary morphology (2); rhombomere fusion (1); rhombomere transformation (2)
